Organism: Homo sapiens
Source: LncTarD

Positively regulated targets (1):
- ATG7 (autophagy related 7): Cardiovascular system disease, ceRNA(miR-188), cell autophagy(-);apoptosis process(-); PMID 30188595, 25858075

Regulator (lncRNA or gene): APF
